# GOBP_BRAIN_DERIVED_NEUROTROPHIC_FACTOR_RECEPTOR_SIGNALING_PATHWAY

Organism: Mus musculus
Source: MSigDB 2026.2.Mm, GO biological process

brain-derived neurotrophic factor receptor signaling pathway

Members (11):
Rapgef2 Vps13a Atp1a3 Nfatc4 Mdga2 Ntrk2 Tiam1 Caps2 Slc9a6 Fstl4 Slc2a4

Exact source: GO:0031547
